Relations of Homo sapiens AMELY in MSigDB transcription factor motif sets, through Pathway Commons

AMELY has its expression controlled by PCBP1; PITX2.